Gene set: cub
Species: Homo sapiens
Database: Harmonizome dataset GeneRIF Biological Term Annotations
Set type: biological term
Association: gene-biological term associations from literature-supported statements describing functions of genes
Measurement: association by literature curation

Genes (7):
ADAMTS13 CDCP1 CSMD3 ESR1 PDGFC SCUBE2 VWF
